Organism: Saccharomyces cerevisiae
Source: TFLink, small- and large-scale evidence

Targets (159):
CPA1, RPL31B, DAD2, VPH2, SIC1, PDE2, MST27, FZF1, SOK1, SUN4, MDH2, SAM1, RAD16, PHO89, HAA1, SNX3, PET9, PDC6, AIM20, ZRT1, CRF1, GAS3, MUM3, CDC16, ERO1,
URA6, PET20, PCL1, BSC1, RCF2, POC4, SSE1, YAP1, MED6, GIC2, TMC1, RPL34B, LYS9, RIB4, SKS1, SKT5, UTH1, PRE5, SCW10, VTH2, ECM29, PUS4, RTG1, MCH5, AQR1,
GRE2, ERG26, SRL1, SWI1, ABF2, UTR4, FLO11, NCA3, HTB2, PHO5, SWC3, PHO11, TOS1, FEN2, PRY2, CIS3, KNS1, CLN1, ECM33, DIT1, HXT11, PMA2, MKC7, CCS1, URA1,
IZH3, TY1B-A, CSM3, SIS1, RNR3, RGM1, RHO5, RFA2, RPA34, ADK2, SPS4, ECM1, HPF1, GTO3, IDP2, AKR2, GPP2, FET4, SIP4, RAX1, CRT10, RBS1, CBF1, DCS2, FKS3,
FRE4, SWI5, SIM1, PMA1, ECM8, HFD1, SGA1, ARI1, UTR2, CYS3, EPT1, CLN2, ADY3, IRA2, LPX1, YFH1, NRM1, TOS4, RML2, GAS1, URA4, NPR2, ANS1, SYN8, HXT15,
SYM1, CDC21, RCK1, SUL1, SED1, RIX7, TOS6, DBP2, MPP10, COQ11, RPL27B, MRPS18, MIC27, ARC35, CAN1, MTF1, EGT2, ADD66, GTR1, SPO73, CLN3, ERG6, CSI2, OPY1, PDR17,
GPX2, MRP8, BMH2, TKL2, VID24, RPS19A, YAP6, SCP1, SPC29

Transcription factor: AZF1 (Azf1p)
